HEL
Homo sapiens, Harmonizome dataset GDSC Cell Line Gene Expression Profiles

Human erythroleukemia, established from the peripheral blood of a 30-year-old man with erythroleukemia (AML M6) in relapse (after treatment for Hodgkin's disease) in 1980; cells were described to be capable of spontaneous and induced globin synthesis. (BRENDA Tissue and Enzyme Source Ontology, BTO_0000565)

Set type: cell line
Association: gene-cell line associations by differential expression of gene across cell lines
Measurement: gene expression by microarray

High expression (409):
TRIM10 CA1 CD84 ALAS2 GP1BA MPL HBZ ACSBG2 AMHR2 HBA2 GP9 GYPA ZMAT5 PF4 GYPB EPB42 HBBP1 FCER1A MYL4 UROS RCL1 HBA1 HYAL3 LDB1 FRG1
HBE1 HBB TOPORS SLC37A1 ITGA2B RHD TFR2 HAUS6 GYPE ARL6IP4 TWF2 KEL SELP PIK3CB KLF1 FEZ1 CD244 RHCE UROD RAB6B GATA1 MAX NHEJ1 UBA7 DNAJC6
SMARCAL1 PIN1P1 PSTPIP2 ABCC4 CSF2RB DOK2 ARMC8 DIAPH1 GP5 BTK TAL1 PRKCQ PLCB2 LYL1 PKLR NFE2 SPTA1 CFAP45 FHL3 PTGIR RUFY1 JAK2 SLC34A1 RAB8A ASIC4
ACSM3 RGS6 ICAM4 XK RUNX1 ACKR1 DMTN CYP11A1 NLK STAB1 GMPR CABIN1 PLEK ZNF562 CTSW MAN2A2 TRPC3 HDC CRYGD GFI1B LTC4S PICALM CD226 TESPA1 HERC1
HMBS UBR4 SOS1 VASP GAD1 SLC25A37 GJA4 IMPDH2 RANBP6 PPIF STXBP2 LRRN2 ERMAP CCT8 GCKR NINJ2 GDI2 PTGS1 MS4A3 IL27RA SLC30A10 SCAMP2 GPR85 CBFA2T3 MORC3
PPOX RPS6KA1 GART GP6 ABHD2 BIN2 ANK1 DFFB SH3BGRL3 TRIM15 CA3 UPF2 HERC2 U2AF1 NBEAL2 MACROH2A1 CHD5 MYCT1 TPST2 ICAM5 PSMG1 ADGRE2 RHAG FLI1 EI24
VWA5A MKNK1 PPBP AIF1 ZNF451 RGS9 ATP13A2 MAPKAPK3 TYK2 PRG2 SNAP23 PUM3 P2RY1 CARD9 MGST2 NXF3 CARD8 ALOX12 ARHGAP25 STAM GMEB1 STAT5A MPP1 KEAP1 HINFP
ZBTB16 MCM3AP-AS1 PLCH1 DYRK1A SPTB TUBAL3 TRAPPC9 GTPBP8 ABCA7 LAT STARD8 HBQ1 APLNR STAR RAB27B RCHY1 LAPTM5 SAMD14 PCNT USP48 HTRA2 EIF3G RASSF1 MLLT3 ATP5PO
CPA3 GNAQ LY6G6D CPSF1 PSIP1 ZNF175 EPS15 INPP5B EHD3 MLC1 PLA2G6 UQCRH TIE1 CD33 RUNX1T1 SLAMF8 TM6SF1 SMARCA2 CHST2 AGPAT4 LCP2 ADRA2A CYTL1 UBASH3A TBXA2R
FLOT2 ADCY6 HBD ATP7B FOXN2 MAST4 RSU1 MARCHF2 FAM117A TBPL1 ARRB2 ESYT1 ZBTB48 DAZAP2 ABHD5 TSPAN32 ATP6V0A2 DNM3 TXN2 LIMS1 C2CD2L TREML2 SPN PWP2 ZNF224
LTBP1 PIM1 OSBPL8 SYN3 TMEM63A LMO2 UBE2G2 OLA1 NAT8B GATA2 SON PHACTR4 PTDSS1 SPTLC2 RRN3 ARHGAP6 LYN LAPTM4B ANKRD55 PECAM1 ARHGAP22 SYF2 NPRL2 TPSAB1 MTSS1
DENND4A FXN BRAP PTPN7 TGFB1 SRSF4 CPOX RECQL5 QARS KDR RFX3 GDF3 ZNF589 FOXL2 MPHOSPH8 ANO10 TXLNA NCF4 C3AR1 TLN1 ZNF692 ITGB3 PLGLA PTGDR2 CDC14A
TBXAS1 GRAP2 ITSN2 USP33 GPR25 PCTP ZNF207 ACOT11 SIGLEC6 MFNG PRKG2 DENND4B SMARCC2 DPEP2 FCER1G POLR3D CELF2 CLEC11A N4BP2L2 TYROBP TAGLN2 LGALS9 INPP5D LRRC32 WAC
RHOG NFATC3 ZDHHC14 NCR3 YARS1 GABBR1 TAP2 SRSF11 ITGA4 USP20 EPRS1 NAA80 MYO1F ADAM30 GYPC LIPE UQCRB CPAP SPAG6 NTRK1 SCARF1 PRKCB LST1 PTPN6 PPP1R12A
FES RNF2 P2RX1 PBX1 FAH SCNM1 IL7 CCR4 APOBR NSUN6 IFNAR2 ZNF426 FHOD1 RASGRP2 MACO1 PER3 FUT1 FAM30A TOE1 CDC42SE1 PDE4A ELP6 HSPG2 VPS11 DNM2
TXK DSTYK TRIM58 KCNK5 CEP57 ABCB9 TPP2 CHAD AUP1 VAV1 TF USP4 ETS2 HHEX SLC25A20 SERPINC1 RBM39 NRGN ZNF202 CCND3 CTNNBL1 NFYC ELF1 CRBN MMRN1
LARS1 GYS2 WT1-AS IRAK3 WDR37 PAM16 TRIM17 APOC2 AMPD2

Low expression (316):
DEXI, MIPEP, TOB1, HDHD5, SUN1, SIRT6, ANKRD26, CAMSAP1, SPAM1, TCFL5, PXN, IFT22, SLC2A4RG, ERO1A, ALDH1B1, SGPL1, STX16, SMYD2, CETN2, MRPS17, PRKCE, DYRK2, FBXO21, UBE2D1, TBC1D8,
ATMIN, MTMR1, BSG, CKAP4, MXD4, PDIA4, SCG2, DNAAF5, RAB22A, DOCK9, COQ7, PIK3R2, PALLD, H3-3B, VOPP1, CPD, SPATA2, KLF7, CASK, PLXNA1, ASTN2, B3GNT1, TBC1D19, EEIG1, MBTPS1,
CRELD2, PPP1R13L, B4GALT4, TMED10, URGCP, PRNP, CAMSAP2, HS3ST1, RALGPS1, SLC2A8, DIPK1A, OR1D2, ATP6V1D, HSBP1, TIMP2, RPA3, ZC3H14, SCML1, TCF7, AP1G1, COQ4, SPTAN1, OR7A5, KLF6, PMM2,
FOCAD, VAV2, HABP4, PCNX1, SCHIP1, RFK, ALKBH1, PLPP1, CPNE3, POM121, APP, B9D1, ZNF669, WDR19, PERP, CDK20, PAFAH2, DNAAF11, PRELP, PLCG1, KLHL9, NCK2, CDK2AP1, SDC3, EGLN1,
RAB3IL1, BACE1, TNFRSF10B, IQCK, KLHDC2, TTC9, CLSTN1, TUBB3, CNNM1, ZNF85, SEM1, PIK3C2A, FGD6, CD59, RWDD2A, H6PD, LRRC20, RCN2, TUBB4B, NDUFAB1, UBE2G1, SHMT1, SGCE, DENND2B, AKTIP,
CYP1A2, KLHL7, TRPS1, SH3GLB2, MMP2, CNNM2, DMWD, KCNMA1, UBC, PAK3, CLDN1, HIVEP3, ADCK2, TM9SF1, PHLPP2, TLX2, PTP4A1, ARHGEF3, NEK4, CARD10, SEMA6A, MORC4, GJC1, PI4K2A, IDE,
PEG10, TRAPPC2L, NUDCD3, DNAJC10, SLC30A1, ZFP64, RHEB, TMEM51, ROR1, CSE1L, COQ9, RIC8A, NRP2, CEP164, TBC1D16, MTCP1, HBEGF, ABCA5, IGF2R, FBXO3, ZNF532, TM4SF1, NQO1, SPAG9, IFNGR2,
ITGA10, SERINC5, ZFHX3, DAG1, STMN3, EZR, IFT52, BIK, NIPSNAP2, EMP2, TTC22, ARHGAP12, CHST4, ATP2B1, FOXO1, NDUFA8, DDR1, ATRX, P4HTM, SNX7, CENPI, DOCK6, GATA3, H3C2, IMPA2,
CYP7B1, MEX3D, ALB, CBY1, ALDH3B1, WASL, COPS8, CARHSP1, SMARCD3, CUEDC1, PRDX4, NOS1, GUCY1B2, VLDLR, TBL2, ECT2, TEAD1, TXNRD3, HSP90B1, SKAP1, PLXNB1, ZNF225, GAA, MATCAP2, GTF3C4,
ALCAM, EIF4H, SIVA1, DECR2, SMARCA1, LPAR6, ARSJ, PAFAH1B1, WFDC2, LRFN3, PIMREG, PRPSAP2, BTG1, RAB28, SMU1, ECPAS, TXN, HILPDA, EML4, CALD1, KIR2DL5A, SLC35A2, GMFB, ZNF230, NME3,
DNAJA3, DYNLL1, CA5B, ARPC1A, CHST5, LSP1, CYP4F12, RAB11FIP1, KLC2, AKT2, GPR21, RND3, NUBP1, ARVCF, RBM23, GFOD2, NOL3, PTS, ADRA2C, UBE2H, HIF3A, TAS2R1, PTPRO, PARD3, SOX4,
RBMS3, SGSH, ADD3, ADAT1, SEC23A, DPM1, MAN1A2, MRAS, BPHL, PGM3, DNAJB9, FNDC3B, AGGF1, PTPN3, CELF1, PMM1, POMP, MRTFB, KDELR2, AICDA, HOXD11, STK17B, VNN1, DNAL4, INPP5A,
FAM3C, SEC61A2, NPTN, SMAD3, DIP2C, STARD5, SPOCK3, CLIP1, IFT38, SAR1A, SMAD1, TM4SF20, FBXO2, CSNK1G1, VPS35, P4HA2
